DRG2
Homo sapiens, miEAA, NPInter mature

microRNAs (35):
- hsa-miR-635
- hsa-miR-616-3p
- hsa-miR-497-3p
- hsa-miR-503-3p
- hsa-miR-15b-5p
- hsa-miR-3176
- hsa-miR-1299
- hsa-miR-4287
- hsa-miR-623
- hsa-miR-1272
- hsa-miR-149-3p
- hsa-miR-493-5p
- hsa-miR-224-5p
- hsa-miR-424-5p
- hsa-miR-370-3p
- hsa-miR-182-3p
- hsa-miR-103a-2-5p
- hsa-miR-328-3p
- hsa-miR-1236-3p
- hsa-miR-512-3p
- hsa-miR-195-3p
- hsa-miR-193b-3p
- hsa-miR-3064-3p
- hsa-miR-3139
- hsa-miR-371a-3p
- hsa-miR-665
- hsa-miR-338-3p
- hsa-miR-3189-3p
- hsa-miR-16-1-3p
- hsa-miR-433-3p
- hsa-miR-708-3p
- hsa-miR-1271-3p
- hsa-miR-6504-3p
- hsa-miR-28-3p
- hsa-miR-96-5p
